# Neoplasm of uncertain or unknown behavior of stomach

Organism: Homo sapiens
Source: DisGeNET, curated associations
Class: Neoplastic Process

Associated genes (17):
- APC (APC regulator of Wnt signaling pathway): score 0.30; CGI; 0 papers
- ATM (ATM serine/threonine kinase): score 0.30; CGI; 0 papers
- ATR (ATR checkpoint kinase): score 0.30; CGI; 0 papers
- BRAF (B-Raf proto-oncogene, serine/threonine kinase): score 0.30; CGI; 0 papers
- CASP10 (caspase 10): score 0.30; CGI; 0 papers
- CDH1 (cadherin 1): score 0.30; CGI; 0 papers
- KLF6 (KLF transcription factor 6): score 0.30; CGI; 0 papers
- ERBB2 (erb-b2 receptor tyrosine kinase 2): score 0.30; CGI; 0 papers
- ERBB3 (erb-b2 receptor tyrosine kinase 3): score 0.30; CGI; 0 papers
- FGFR2 (fibroblast growth factor receptor 2): score 0.30; CGI; 0 papers
- IRF1 (interferon regulatory factor 1): score 0.30; CGI; 0 papers
- MET (MET proto-oncogene, receptor tyrosine kinase): score 0.30; CGI; 0 papers
- MUTYH (mutY DNA glycosylase): score 0.30; CGI; 0 papers
- PIK3CA (phosphatidylinositol-4,5-bisphosphate 3-kinase catalytic subunit alpha): score 0.30; CGI; 0 papers
- POLE (DNA polymerase epsilon, catalytic subunit): score 0.30; CGI; 0 papers
- AXIN2 (axin 2): score 0.30; CGI; 0 papers
- UBR5 (ubiquitin protein ligase E3 component n-recognin 5): score 0.30; CGI; 0 papers

UMLS: C0496905
